# CDP-glycerol diphosphatase activity

Organism: Mus musculus
Source: Gene Ontology annotations
Aspect: molecular function
Evidence codes: IBA biological aspect of ancestor; IEA electronic annotation; ISO sequence orthology; ISS sequence or structural similarity

Catalysis of the reaction: CDP-glycerol + H2O = sn-glycerol 3-phosphate + CMP + 2 H+.

Genes annotated directly (1):
- Adprm (ADP-ribose/CDP-alcohol diphosphatase, manganese dependent): enables, IEA; ISS; IBA; ISO

Identifier: GO:0047734
Synonyms: CDP-glycerol pyrophosphatase activity
Parent terms: is a pyrophosphatase activity
